Organism: Mus musculus
Source: RegNetwork

Targets (252):
1700008O03Rik Abca2 Acbd4 Accsl Actr1a Adam15 Adamts14 Adgrl1 Aen AI118078 AI593442 AI837181 Akt1s1 Alpk3 Ammecr1l Ap2a1 Apbb1 Aph1a Arap1 Armc2 Arrb1 Atg2b Atp1b3 Atxn7l3 BC056474
Bcam Bcl3 Bcl7c Cabp1 Cad Cadm3 Ccdc181 Ccnd3 Cd27 Cd82 Cdk16 Cds2 Celf3 Celsr2 Cgn Chchd4 Chrm4 Cic Clip3 Clmp Cnn1 Cntfr Col12a1 Col8a2 Cops6
Cops7b Cplx2 Csf3 Cxxc5 Cyb561d2 Cyhr1 Cyp26b1 Dctn2 Dctn3 Ddx42 Dio3 Dynll2 Dyrk1b E2f1 Eda Elk1 Elmo2 Emx1 Ephb3 Epn1 Exosc5 Fam110a Fam131a Fbxo31 Fchsd1
Fggy Fndc4 Folr1 Foxl2 Gadd45gip1 Gbf1 Ggt7 Gigyf1 Gmpr Gnb2 Gpc2 Gpd1 Gpx3 Grik4 Grk2 H13 Hipk1 Hmga1 Hmga1b Hoxc13 Hoxd3 Hoxd4 Iffo2 Ift38 Igf2bp2
Ihh Ikbkg Ing4 Ipo11 Iqsec2 Jade2 Kcnh3 Kcnk3 Kdm6b Kmt2b Lamtor1 Large1 Leng1 Lim2 Lingo1 Lrch4 Lrrc41 Lypla2 Mad2l2 Magi2 Mamstr Map7d2 Mapre2 Mlst8 Mmp11
Mpst Mrc2 Mt2 Myo18a Myog Myoz1 Nags Nanog Ndrg2 Neu1 Nfkb2 Nnat Nog Nr4a1 Nsd1 Nsmf Numbl Onecut2 Orc5 Ormdl3 P2ry2 Pak3 Parp16 Parp6 Pcbp4
Pcnx3 Pde2a Phactr1 Phldb1 Pin1 Pkd2l1 Pkdcc Plk3 Plppr5 Pnma8a Pou3f1 Ppan Ppfia3 Ppp1r10 Ppp2r5b Ppp5c Prx Psd Psmc3ip Ptpn5 Ptprf Rad54l2 Rarg Rasal1 Rcl1
Retreg3 Rfxank Rhobtb1 Rnd1 Rnf44 Rtcb Rtn2 Rusc2 Samd4b Scn4a Scnn1a Scrt1 Sdf2l1 Sema3f Sema7a Septin11 Serpine1 Serpinf2 Shank3 Slc30a3 Slc32a1 Slc39a7 Smc2 Smg7 Smtn
Sox10 Sphk2 Spns3 Sptbn4 Srf Srrm3 Srsf9 Ssr2 Stac3 Stk40 Sypl2 Tbkbp1 Tcf25 Tgm1 Tmco5b Tmed9 Tmem219 Tmem229b Tmem270 Tmem63b Tmem88 Trh Trim41 Trim67 Tspyl4
Ttn Tuba4a Txnl4b Tyro3 Ube2j1 Ube2m Ubqln3 Ubtd1 Ubtf Ulk3 Unc5a Uqcc1 Uqcrc1 Urm1 Usf1 Vkorc1l1 Vps37d Vtcn1 Wnt7b Xpnpep1 Yipf2 Zbtb4 Zc3h7b Zfp219 Zfp523
Zfp740 Zpr1

Regulator: mmu-miR-296-5p
